# choline transport

Organism: Homo sapiens
Source: Harmonizome dataset GO Biological Process Annotations 2025
Set type: biological process
Association: gene-biological process associations from curated gene annotations
Measurement: association by literature curation

The directed movement of choline into, out of or within a cell, or between cells, by means of some agent such as a transporter or pore. Choline (2-hydroxyethyltrimethylammonium) is an amino alcohol that occurs widely in living organisms as a constituent of certain types of phospholipids and in the neurotransmitter acetylcholine. (Gene Ontology, GO_0015871)

Genes (9):
SEC14L1, SLC5A7, SLC22A2, SLC44A2, SLC44A5, FLVCR1, FLVCR2, SLC44A4, SLC44A1

Link: http://amigo.geneontology.org/amigo/term/GO:0015871
